Organism: Drosophila melanogaster
Source: FlyEnrichr library GO Biological Process GeneRIF
Set type: genes linked to the term through PubMed papers that mention both

Genes (15):
- ana1 (anastral spindle 1)
- asl (asterless)
- Cep135 (Centrosomal protein 135kDa)
- chb (chromosome bows)
- Cp110 (Centriolar coiled coil protein 110kDa)
- Klp10A (Kinesin-like protein at 10A)
- Klp61F (Kinesin-like protein at 61F)
- Klp67A (Kinesin-like protein at 67A)
- msps (mini spindles)
- Mgtor (Megator)
- nuf (nuclear fallout)
- Patronin (patronin)
- Rab11 (Rab11)
- sds22 (sds22)
- yuri (yuri gagarin)

Gene list: mitotic spindle elongation (GO:0000022)
